Organism: Homo sapiens
Source: Gene Ontology annotations
Aspect: biological process
Evidence codes: IDA direct assay; IGI genetic interaction

Genes annotated directly (2):
- ANK3 (ankyrin 3): involved in, IGI with CDH1 PMID:17620337
- CCDC88A (coiled-coil and HOOK domain protein 88A): involved in, IDA PMID:20462955

GO term: maintenance of protein location in plasma membrane
Any process in which a protein is maintained in a specific location in the plasma membrane, and is prevented from moving elsewhere.
Identifier: GO:0072660
Parent terms: is a maintenance of protein location in membrane; part of protein localization to plasma membrane
